Set: mmp1
Species: Homo sapiens
Database: Harmonizome dataset GeneRIF Biological Term Annotations
Description: matrix metallopeptidase 1. Proteins of the matrix metalloproteinase (MMP) family are involved in the breakdown of extracellular matrix in normal physiological processes, such as embryonic development, reproduction, and tissue remodeling, as well as in disease processes, such as arthritis and metastasis. Most MMP's are secreted as inactive proproteins which are activated when cleaved by extracellular proteinases. This gene encodes a secreted enzyme which breaks down the interstitial collagens, types I, II, and III. The gene is part of a cluster of MMP genes which localize to chromosome 11q22.3. Alternative splicing results in multiple transcript variants.[provided by RefSeq, Mar 2009] (NCBI Entrez Gene Database, 4312)
Set type: biological term
Association: gene-biological term associations from literature-supported statements describing functions of genes
Measurement: association by literature curation

Genes (159):
DCN, CTSG, MET, PRKCA, TRPV1, ICAM3, MMP10, ESR1, PLAU, COL3A1, PTGER4, TGFB1, LIF, COL1A1, TLR4, ACP5, MMP8, FN1, CEBPB, MMP20, TNFSF11, MMP7, RELA, JUN, EGF,
ADAM9, MATN3, PPARG, FOSL1, FOXO1, F2, DDR2, ELANE, CDH1, MAPK14, TLR2, MAP3K1, ICAM1, MYD88, ADAMTS1, CRP, TNFRSF11B, TWIST1, GSK3B, VEGFA, MMP19, CITED2, FOS, ACE, TGFA,
SFN, ZEB1, LAMA3, CD209, CCN1, MMP3, IL1A, CCL25, REG3A, PLAUR, TGFB3, CASP8, MMP11, KDR, MMP12, RLN2, TFPI2, CDC25A, ITGAV, HIF1A, MMP14, TIMP1, OSM, MMP1, ALOX15,
MIR222, BSG, EREG, FGF2, ANXA2, AGTR1, LGALS3, PTGS2, MAPK8, ERBB2, PTGER2, IGFBP3, CXCR4, MMP2, GPX4, CXCL12, PTEN, SENP1, TAC1, STAT3, ADAM33, MUC1, F2R, CXCL8, C5,
CCN2, ADIPOQ, MMP9, CAV1, IL6, ETS1, AURKA, TP53, TIMP4, EDN1, MTDH, GBP1, LGALS1, MAPK1, PLAT, CCL2, CDH3, TNF, VEGFC, TLR5, CDC42, MPP3, MAPK3, ELN, EP300,
PROM1, TIMP2, COL1A2, MMP13, IL1B, SERPINA1, TIMP3, ABCB1, RB1, AHR, NFKB1, EHF, FURIN, MIF, AKT1, NEDD4L, ANGPTL4, PPARD, SPARC, BMP4, MAZ, TLR3, TRPV4, GC, LY96,
CTF1, CTSK, STAT1, EGFR, CDKN1A, NAMPT, SIRT1, CCR9, HGF
